GO term: positive regulation of collagen fibril organization
Species: Drosophila melanogaster
Database: Gene Ontology annotations
Description: Any process that activates or increases the frequency, rate or extent of collagen fibril organization.
Identifier: GO:1904028
Synonyms: positive regulation of collagen fibril organisation; positive regulation of fibrillar collagen organization; up regulation of collagen fibril organisation; up regulation of collagen fibril organization; up regulation of fibrillar collagen organization; up-regulation of collagen fibril organisation
Parent terms: is a positive regulation of extracellular matrix organization; is a regulation of collagen fibril organization
Regulates: positively regulates collagen fibril organization
Aspect: biological process
Evidence codes: ISS sequence or structural similarity

Genes annotated directly (1):
- CG31915 (uncharacterized protein): involved in, ISS
